Potato virus Y strain N: curated Gene Ontology annotations
Source: UniProt-GOA
Evidence codes: IPI physical interaction; ISS sequence or structural similarity

protein binding (molecular function, GO:0005515)
- P18247 (Genome polyprotein): enables, IPI with UniProtKB:P06730 PMID:31712417; enables, IPI with UniProtKB:A0A3Q7FGP1 PMID:22242134; enables, IPI with UniProtKB:Q4VQY3 PMID:22242134

host cell cytoplasm (cellular component, GO:0030430)
- P18247: located in, ISS

host cell cytoplasmic vesicle (cellular component, GO:0044161)
- P18247: located in, ISS

host cell nucleus (cellular component, GO:0042025)
- P18247: located in, ISS
